# autoinflammation, antibody deficiency, and immune dysregulation syndrome

Organism: Danio rerio
Source: Alliance of Genome Resources disease annotations
Evidence codes: IEA electronic annotation

An autoimmune disease characterized by recurrent blistering skin lesions with a dense inflammatory infiltrate and variable involvement of other tissues, including joints, the eye, and the gastrointestinal tract that has material basis in heterozygous mutation in the PLCG2 gene on chromosome 16q23.

Associated genes (2):
- plcg2 (phospholipase C, gamma 2): implicated via orthology, IEA based on PLCG2 (Hsa)
- si:ch211-260p9.3 (si:ch211-260p9.3): implicated via orthology, IEA based on PLCG2 (Hsa)

Identifier: DOID:0070615
Synonyms: APLAID; autoinflammation and PLCG2-associated antibody deficiency and immune dysregulation; AUTOINFLAMMATION, ANTIBODY DEFICIENCY, AND IMMUNE DYSREGULATION; autoinflammation, antibody deficiency, and immune dysregulation, PLCG2-associated; AUTOINFLAMMATION-PLCG2-ASSOCIATED ANTIBODY DEFICIENCY-IMMUNE DYSREGULATION
Parent terms: is a autosomal dominant disease; is a primary immunodeficiency disease; is a Hereditary Autoinflammatory Diseases
